ABHD6 (Homo sapiens): relations recorded in curated interaction databases

ABHD6 interacts with C3orf52 (BioGRID) [PMID 33961781]; C5AR2 (IntAct/BioGRID) [PMID 28514442, 33961781]; CKMT2 (IntAct/BioGRID) [PMID 21988832]; DDX39A (BioGRID) [PMID 32393512]; FIS1 (IntAct/BioGRID) [PMID 32296183]; FSHR (IntAct/BioGRID) [PMID 28514442]; HNF4A (BIND) [PMID 14988562]; HPCA (BioGRID) [PMID 33961781]; IGHM (BioGRID) [PMID 33961781]; KIF14 (BioGRID) [PMID 31586073]; MARCHF4 (BioGRID) [PMID 33961781]; NCS1 (IntAct/BioGRID) [PMID 28514442, 33961781]; NPTN (BioGRID) [PMID 33961781]; OR10H1 (BioGRID) [PMID 33961781]; OR10H2 (BioGRID) [PMID 33961781]; PCDHA3 (IntAct/BioGRID) [PMID 28514442, 33961781]; PCDHGC4 (BioGRID) [PMID 33961781]; PCGF2 (IntAct/BioGRID) [PMID 21988832]; RNF4 (BioGRID) [PMID 29180619]; RTP2 (IntAct/BioGRID) [PMID 32296183]; RXFP1 (BioGRID) [PMID 33961781]; SCAMP4 (IntAct/BioGRID) [PMID 32296183]; TRIM67 (BioGRID) [PMID 36215168]; TTYH1 (BioGRID) [PMID 33961781]; TVP23B (IntAct/BioGRID) [PMID 32296183].